distended pericardium
Mus musculus (genes given as human orthologs), Harmonizome dataset MPO Gene-Phenotype Associations

an expansion in the volume of the sac-like structure contained by the outer parietal layer of the pericardium (Mammalian Phenotype Ontology, MP_0000292)

Link: http://www.informatics.jax.org/searches/Phat.cgi?id=MP:0000292
Set type: phenotype
Association: gene-phenotype associations from phenotyping studies of knockout mice
Measurement: association by various assays depending on phenotype

Genes (52):
ADAM10, ANKRD17, APH1A, CCDC160, CDH2, CDH5, CFLAR, CTBP2, CYP26A1, DISP1, EFNB2, ELP1, F2, F2R, F3, FN1, FOXO1, GTF2I, GTF2IRD1, HAND2, IFT88, JAG1, JARID2, KIF3A, KIF3B,
LMO2, MAP2K5, MAPK7, MECOM, MIB1, MYC, NCSTN, NF1, NOTCH1, NR6A1, PAXIP1, PIP5K1C, POFUT1, PPP3R1, PTPRJ, RAF1, SLC8A1, SMAD1, SMN1, SMO, SOS1, TAL1, TBX4, TBXT, TMOD1,
UBP1, WNK1
